# small liver

Organism: Rattus norvegicus
Source: Rat Genome Database, Mammalian Phenotype annotations

reduced size of the liver

Genes whose perturbation gives this phenotype (1):
- Nfe2l2 (NFE2 like bZIP transcription factor 2): PMID:27071940

Further genes annotated to more specific terms (3):
- Atp7b (ATPase copper transporting beta)
- Pmch (pro-melanin-concentrating hormone)
- Hsd11b2 (hydroxysteroid 11-beta dehydrogenase 2)

Identifier: MP:0000601
Synonyms: decreased liver size; reduced liver size
Parent terms: is a abnormal liver size
Child terms with annotated genes: decreased liver weight (3)
